ZM 449829
Homo sapiens, Probes & Drugs

Targets (19):
- ALDH1A1 (aldehyde dehydrogenase 1 family member A1): biochemical pActivity 7.48
- ALOX12 (arachidonate 12-lipoxygenase, 12S type): biochemical pActivity 5.6
- ALOX15 (arachidonate 15-lipoxygenase): biochemical pActivity 4.9
- CYP3A4 (cytochrome P450 family 3 subfamily A member 4): biochemical pActivity 4.6
- EGFR (epidermal growth factor receptor): biochemical pActivity 5.0
- FFP: biochemical pActivity 4.97
- FTL (ferritin light chain): biochemical pActivity 4.53
- HPGD (15-hydroxyprostaglandin dehydrogenase): biochemical pActivity 5.0
- HSD17B10 (hydroxysteroid 17-beta dehydrogenase 10): biochemical pActivity 4.65
- JAK1 (Janus kinase 1): biochemical pActivity 4.7
- KDM4E (lysine demethylase 4E): biochemical pActivity 4.55
- LEF: biochemical pActivity 4.6
- MAPK1 (mitogen-activated protein kinase 1): biochemical pActivity 4.7
- MAPT (microtubule associated protein tau): biochemical pActivity 4.97
- PKM (pyruvate kinase M1/2): biochemical pActivity 5.0
- REP: biochemical pActivity 5.91
- RORC (RAR related orphan receptor C): biochemical pActivity 6.18
- THRB (thyroid hormone receptor beta): biochemical pActivity 4.49
- TP53 (tumor protein p53): biochemical pActivity 4.95
